# BNC2 (basonuclin zinc finger protein 2)

Organism: Homo sapiens
Source: ChEA3 tissue library, lung
Content: genes co-expressed with the factor in samples of this tissue

Co-expressed genes (300):
FOXC2, FBN1, DDR2, TRAM2, U82695.9, PDGFRA, RP11-58O3.1, KLHL9, RP11-385M4.2, RP11-322A17.1, COPZ2, ANGPTL4, GLYATL3, PPID, HGF, LOXL1, NPR2, KRTAP20-2, ANP32BP3, RP11-47F1.1, SHISAL1, LTBP1, MYLK, SNRPCP15, DENND2A,
PCDH18, LAMA4, COL23A1, SNAI2, CLMP, DSEL, CYP26B1, LPAR1, PCOLCE, LINC02693, COL16A1, COL6A3, SYDE1, PDE5A, MXRA8, GPX8, TNFRSF11B, SACS, GDF6, FAP, MMP2, PRRX1, ATP8B2, CLEC11A, FCF1P4,
KIRREL1, ALDH1L2, TWSG1, ADGRA2, EFEMP2, SGCB, TLN2, P3H3, EMILIN1, SGIP1, COL12A1, ARID5B, COL6A2, TMTC1, CNRIP1, ZHX3, PARVA, OSR1, CCDC80, HRCT1, CTTNBP2, SNAPC3, EXT1, ZMAT3, ADAMTS2,
NID2, FGFR1, CCDC8, TMEM35A, TBX5, ITGA11, CDK15, TCF12, RBFOX2, FAM114A1, ITGA5, CSPG4, TWIST2, COL3A1, GPR176, SVEP1, P3H1, AK5, HOXB4, HAS2, HOXB3, MTCO1P49, SH3RF3, P4HA2, ZFPM2,
TSHZ3, NDRG1, CALHM5, SGCD, FRMD6, TNFRSF19, SNTB2, GPSM1, GXYLT2, LGALS1, PRSS12, CCN4, TCF21, TPST1, SCARA3, SEPTIN11, FSTL1, ZCCHC24, GNB4, CCN3, PCDHGB4, ANO4, MCC, MAP1A, PCDHGA7,
FKBP10, ROR2, DRP2, ECM1, EML1, FBXL7, IRAG1, CPED1, SLC2A10, INSC, PCDHGC5, CSDC2, RUNX1T1, EVC, RAB23, SPEG, FOXL1, PCDHGB3, RP11-361A23.3, SLC8A1, RP11-92C4.4, USP46, C4orf46, FLRT2, TPM2,
DOCK7, COL5A1, ADAMTSL1, BDKRB2, TPM4, PRRX2, ARHGEF40, ADAMTS5, CLIC4, SCN9A, GLT8D2, PRKG1, NBPF4, TCEAL7, LARP6, LRRC17, PXDN, ZBTB47, WNT5A, PCDHGC3, AL591704.7, ARSI, PDZRN3, HYCC1, COL13A1,
BDKRB1, ANGPTL2, AHRR, KCNMA1, STARD13, FOXF1, LRCH2, CCBE1, NAV1, PALM2AKAP2, AC013461.1, NUCLEOLINP2, ZNF521, PDE7B, FERMT2, MAGED4B, NAV3, SEC31A, AC004945.1, RBMS3, SERPINH1, DKK3, CHCHD3P2, CERCAM, CNTNAP1,
ARMCX2, ANXA6, FAM20C, VAT1L, TBX3, PCDHGA9, CLDN11, SNX21, NTF3, HMGA1P6, DACT1, PTGFR, PGM5P4, AC104076.2, TRHDE, GJC1, CHRM2, BGN, PCDHGB7, RTL8C, MAGED1, FGF5, CEP170, FOXF2, MRC2,
RP11-759L5.2, RHBDF1P1, POPDC1, PAMR1, COL5A2, ADAMTS6, GPC6, SCARF2, ARSJ, SNCAIP, AC017079.3, SALL1, RANP3, TUBB3, HTRA1, HERC4, RPL23AP56, COL1A2, S1PR3, SNX19, COL6A1, CDH13, MTHFD2P5, NID1, TMEM119,
EIF2AK4, BMPR1A, FKBP7, ADAMTS7, RECK, GPR161, ARSB, GFRA1, AARS2, GLI3, RP11-636N17.1, RP11-77P16.1, MASP1, IRS1, CHN1, KCNG1, COL8A1, MMP14, HS6ST1, HCFC2, ANTXR2, PTPRG, CACNA1C, PGM3, GALNT5,
IFNA22P, TMEM158, CIBAR1, SHANK1, TMEM200C, RFTN2, DIP2C, MYOCD, VDAC1P10, FAT1, KDELR3, HNRNPA1P18, APC, APPBP2, TRAK2, RIN1, ZSCAN23, IFNWP19, FMN2, SNX18, ARHGAP28, EPG5, ARHGAP10, SLC16A2, STXBP5
